Organism: Schizosaccharomyces pombe
Source: PomBase single-locus phenotype annotations

Genes whose perturbation gives this phenotype (5):
- alp14 (microtubule polymerase alp14): alp14-L615A (amino_acid_mutation, Not assayed or wild type, microscopy) PMID:24790093
- cdc11 (SIN component scaffold protein cdc11): cdc11-119 (unknown, Not assayed or wild type, microscopy) PMID:12791993
- cdc14 (SIN component Cdc14): cdc14-118 (amino_acid_mutation, Not assayed or wild type, microscopy) PMID:12791993
- cdc7 (serine/threonine protein kinase SIN pathway Cdc7): cdc7-24 (unknown, Not assayed or wild type, microscopy) PMID:12791993
- mto1 (gamma tubulin complex linker Mto1): mto1delta (deletion, microscopy) PMID:18061564

Phenotype: normal interphase microtubule organization
A cellular process phenotype observed in the vegetative growth phase of the life cycle in which cytoplasmic microtubule organization is normal (i.e. indistinguishable from wild type) during interphase of the mitotic cell cycle.
Identifier: FYPO:0006004
Synonyms: normal cytoplasmic microtubule organization during interphase during vegetative growth; normal cytoplasmic microtubule organization during interphase of mitotic cell cycle; normal cytoplasmic microtubule organization during mitotic interphase; normal interphase cytoplasmic microtubule organization; normal interphase microtubule organisation
Parent terms: is a normal cellular process during vegetative growth
